# positive regulation of follicle-stimulating hormone secretion (GO:0046881)

Organism: Homo sapiens
Source: miEAA, GO Annotations indirect mature

microRNAs (54):
- hsa-miR-10b-5p
- hsa-miR-148b-3p
- hsa-miR-214-5p
- hsa-miR-218-5p
- hsa-miR-223-5p
- hsa-miR-26b-5p
- hsa-miR-3065-5p
- hsa-miR-31-3p
- hsa-miR-3121-3p
- hsa-miR-335-5p
- hsa-miR-34a-5p
- hsa-miR-3973
- hsa-miR-4728-3p
- hsa-miR-4789-5p
- hsa-miR-495-3p
- hsa-miR-548a-5p
- hsa-miR-548aa
- hsa-miR-548ab
- hsa-miR-548ac
- hsa-miR-548ad-5p
- hsa-miR-548ae-5p
- hsa-miR-548ak
- hsa-miR-548am-5p
- hsa-miR-548ap-3p
- hsa-miR-548ap-5p
- hsa-miR-548aq-5p
- hsa-miR-548ar-5p
- hsa-miR-548as-5p
- hsa-miR-548au-5p
- hsa-miR-548ay-5p
- hsa-miR-548b-5p
- hsa-miR-548bb-3p
- hsa-miR-548bb-5p
- hsa-miR-548c-5p
- hsa-miR-548d-3p
- hsa-miR-548d-5p
- hsa-miR-548h-3p
- hsa-miR-548h-5p
- hsa-miR-548i
- hsa-miR-548j-5p
- hsa-miR-548o-5p
- hsa-miR-548t-3p
- hsa-miR-548w
- hsa-miR-548y
- hsa-miR-548z
- hsa-miR-559
- hsa-miR-5688
- hsa-miR-574-5p
- hsa-miR-6514-3p
- hsa-miR-675-3p
- hsa-miR-6768-5p
- hsa-miR-6811-3p
- hsa-miR-6867-5p
- hsa-miR-8075
